protein-membrane adaptor activity
Drosophila melanogaster, Gene Ontology annotations

The binding activity of a molecule that brings together a protein or a protein complex with a membrane, either via membrane lipid binding or by interacting with a membrane protein, to establish or maintain the localization of the protein, protein complex or organelle.

Identifier: GO:0043495
Synonyms: protein membrane adaptor; protein membrane adaptor activity
Parent terms: is a protein-macromolecule adaptor activity
Child terms with annotated genes: cytoskeletal protein-membrane anchor activity (5)
Aspect: molecular function
Evidence codes: IBA biological aspect of ancestor; IDA direct assay; IEA electronic annotation; IMP mutant phenotype; IPI physical interaction; ISS sequence or structural similarity

Genes annotated directly (7):
- AIF (Apoptosis inducing factor): enables, ISS (has input CG7950; part of protein import into the intermembrane space via the disulfide relay system)
- Alg14 (ALG14, UDP-N-acetylglucosaminyltransferase subunit): enables, ISS; IBA
- CG1909 (uncharacterized protein): enables, IEA
- CG8671 (uncharacterized protein): enables, ISS PMID:41746219
- comt (comatose): enables, IMP (has regulation target Hdc; has target end location synaptic vesicle membrane) PMID:39242788
- Mer (Merlin): enables, IDA (has input wts) PMID:24012335
- Snx3 (Sorting nexin 3): enables, IPI with Vps35, wls PMID:22041890

Genes annotated directly: enables, IBA (17):
Atg14, Atg16, Atg2, CG10939, CG6527, CG6688, fan, koi, Lamtor2, lt, pkaap, Sec16, spag4, Spn, TP53INP, Vap33, Vps8

Genes annotated directly: enables, ISS (5):
CG30373, Dpm3, SdhC, SdhCL, SdhD

Further genes annotated to more specific terms (5):
Arp1 Hip1 by asl DCTN2-p50
